microRNA set: LINGO3
Species: Homo sapiens
Database: miEAA, miRTarBase mature

microRNAs (10):
- hsa-miR-7111-5p
- hsa-miR-335-5p
- hsa-miR-149-3p
- hsa-miR-4728-5p
- hsa-miR-6785-5p
- hsa-miR-6825-5p
- hsa-miR-4723-5p
- hsa-miR-5698
- hsa-miR-6870-5p
- hsa-miR-6883-5p
